# developmental and epileptic encephalopathy 81

Organism: Homo sapiens
Source: Alliance of Genome Resources disease annotations
Evidence codes: IAGP association of genotype and phenotype

A developmental and epileptic encephalopathy characterized by onset in the first days or months of life of severe refractory seizures, little developmental progress, cerebral atrophy, impaired myelination, thin corpus callosum, and progressive leukoencephalopathy that has material basis in homozygous or compound heterozygous mutation in the DMXL2 gene on chromosome 15q21.2.

Associated genes (1):
- DMXL2 (Dmx like 2): implicated, IAGP

Identifier: DOID:0112217
Synonyms: DEE81; early infantile epileptic encephalopathy 81; EIEE81
Parent terms: is a early infantile epileptic encephalopathy; is a autosomal recessive disease; is a developmental and epileptic encephalopathy
